PD082618
Homo sapiens, Probes & Drugs

Targets (4):
- AKT1 (AKT serine/threonine kinase 1): biochemical pActivity 9.0
- AKT2 (AKT serine/threonine kinase 2): biochemical pActivity 7.6
- CYP3A4 (cytochrome P450 family 3 subfamily A member 4): biochemical pActivity 6.2
- GSK3B (glycogen synthase kinase 3 beta): cellular pActivity 6.68
